heme B biosynthetic process
Xenopus tropicalis, Gene Ontology annotations

The chemical reactions and pathways resulting in the formation of heme B, a Fe(II) porphyrin complex readily isolated from the hemoglobin of beef blood, but also found in other proteins including other hemoglobins, myoglobins, cytochromes P-450, catalases, peroxidases as well as b type cytochromes.

Identifier: GO:0006785
Synonyms: haem B biosynthesis; haem B biosynthetic process; heme B anabolism; heme B biosynthesis; heme B formation; heme B synthesis
Parent terms: is a heme biosynthetic process
Aspect: biological process
Evidence codes: IEA electronic annotation

Genes annotated directly (2):
- ppox (protoporphyrinogen oxidase): acts upstream of or within, IEA
- uros (uroporphyrinogen III synthase): acts upstream of or within, IEA
